Organism: Homo sapiens
Source: miEAA, miRPathDB GO Biological process mature

microRNAs (5):
hsa-miR-146a-5p, hsa-miR-19a-3p, hsa-miR-21-5p, hsa-miR-4678, hsa-miR-548n

microRNA set: regulation of interferon-beta production
